Organism: Homo sapiens
Source: SignatureDB (Staudt laboratory)

Genes (526):
ABCB1, ACOT2, ACTN1, AGAP2, AHNAK, ALPK2, AMBP, AMPD2, ANGPT1, ANKRD17, ANKRD36B, AP1M1, APOA1, ARF6, ARHGAP29, ARHGEF11, ARHGEF2, ARL5B, ARL6IP1, ARPC1B, ASGR1, ATAD2, ATF3, ATF4, ATP5F1C, ATP6V1E1, AURKA, AVPR2, AZI2, BCL9, BLOC1S2, BMP2K, BMPR1A, BRIP1, BSCL2, BUB1, BUB3, C11orf58, INTS13, MEDAG, MIR22HG, ODR4, C1orf56, APMAP, CFAP298, TIMMDC1, CCZ1B, SAPCD2, CACNA1A, CALM2, CALML4, CANT1, CAPN7, CARHSP1, KNL1, CASP3, CCL20, CCNA2, CCNB1, CCNB2, CCND1, CCND3, CCNF, CCNG2, CCR8, CD276, CD3D, POLR1G, CDC20, CDC25A, CDC34, CDC42SE1, CDCA7, CDCA8, CDK1, CDK2AP1, CDK9, CDKN2D, CEBPG, CENPA, CENPL, CHAF1B, CHD2, CHEK1, CHIT1, CHRNB4, CKAP5, CKS1B, CKS2, CLEC16A, CLPTM1L, CNKSR3, COL19A1, COL6A1, COL6A3, COPB2, COPS2, CPT1A, CRISPLD2, CSE1L, CSGALNACT2, CSNK2A2, CSPG4, CTDSP2, CCN2, CTPS1, CTSD, CUL4A, CUTC, CXCL1, CYP27B1, DAB2, DCAF7, DDIT4, DDX17, DDX39A, DGKG, DKK1, DLGAP5, DNAH11, DPP8, DPYSL3, DSPP, DUSP12, DUSP5, E2F5, EDEM3, EDN1, EFNA3, EGFR, EGR1, EIF4G3, ELN, ELOVL6, ADGRE1, EPC1, ERCC1, ERCC8, ERRFI1, ESRRA, ESRRB, ETV1, ETV4, EXOSC10, FABP1, FADS3, FAM107B, NIBAN2, FAM193A, GASK1B, PIMREG, RIPOR1, SACK1D, FASTKD1, FBRS, FBXO3, FBXO42, FBXO5, FBXW7, FCN1, FERMT2, FKBP8, FLNA, FLNB, FLNC, FLT1, FMNL2, FOXM1, FOXP1, FRMD6, FUT8, G2E3, GABARAP, GADD45B, GAST, GATA1, GGH, GLCCI1, GLS2, GMNN, GNA13, GNAQ, GPI, GRAMD2B, GRM8, GRPEL1, GSTT2, GTF2B, GTF2E1, GUCY1A1, H1-0, H1-10, H2AX, HAS2, HBEGF, HDAC1, HGS, HGSNAT, HHAT, HIC1, H1-4, H2AC6, H2BC8, H3C1, H4C3, HIVEP2, HMGN3, HMMR, HNRNPD, HNRNPF, HOXD10, HSPA2, HSPA4, HSPA5, HTR1E, HUWE1, MRPL58, ID3, IDH1, IER2, IER3, IKZF1, IL10, IL11, IMMT, IMP4, INHBB, INSIG1, IQCB1, IRF2BPL, ITGA5, ITGA6, KCTD15, KCTD20, KDM2A, KDM5B, KHSRP, PRORP, PPP1R18, KIF11, KIF14, KIF23, KIF2C, KIFC1, KLF5, KLF6, KLF7, KLHL15, KLHL5, KLHL9, KPNA2, KRT17, KRT34, KRT35, LAMB1, LAMC1, LARP6, LCMT1, LIN7C, LMAN2, LOC641364, PLPPR4, LRRC8A, LRRC8B, LSM2, MACF1, MAGEH1, MAMLD1, MAP3K8, MAPK3, MAPK6, MAT2A, MATN2, MCL1, MCM3, MCM4, MCM6, MCM7, MEIS2, MELK, MFAP1, MFAP5, MKI67, MOB3A, MOGAT2, MPDU1, MPRIP, MRPL20, MRPL37, MRPL53, MRPS11, MRPS18C, MRPS6, MSN, MT1G, MTHFD1, MYBL1, MYL6, MYL9, MYO19, MYO1C, KAT6B, NAA20, NAA30, NAB2, NAP1L3, NAV1, NAV2, NCAPG, NCLN, NDFIP1, NDFIP2, NDRG1, NECAB3, NECAP2, NEDD4L, NEDD9, NEK3, NF2, NFIC, NFYA, NID2, NIPSNAP3A, NKRF, NONO, NOS3, NOTCH1, NPLOC4, NPRL3, NR1D2, NRG1, NSDHL, NT5C3A, NT5E, NTF3, NTRK2, NUAK1, NUP50, NUP88, NUP98, NUP58, NUTF2, OXSR1, P4HB, PASK, PCBP2, PCCB, PCK2, PDGFRA, PDK3, PDLIM7, PDP1, PDX1, PDZRN3, JADE2, PITPNB, PKMYT1, PKN1, PLAT, PLEC, PLK1, PMAIP1, PMS2P1, POLD3, POLE2, POLR2E, POLR3K, POM121, PPP1R12C, PPP1R1A, PRIM2, PRKD2, PRKDC, THAP12, PROZ, PRPF4, PRPS2, PRSS1, PSEN1, PSG9, PSMC4, PTGFR, PTGS2, PTPRA, PTPRD, PTPRG, PTPRR, PTS, PYCR1, RAB11FIP5, RAB23, RAB8B, RAB9A, RAD21, RALA, RAPH1, RBBP8, RBM27, RBM8A, RBPMS, RFC3, RFC4, RGN, RGS20, RGS3, RGS4, RHOB, RIN2, RNASEH2A, RND3, RNF138, RNPS1, RORA, RPL17, RPL27, DDI2, RUNX1, RUNX1T1, RUNX3, RYBP, SAP130, SDAD1, ENTR1, SEC14L1, SEC14L2, SEC24C, KMT5A, SH3BGRL, SH3BP5, SH3GLB1, SIAH1, SKP2, SLBP, SLC16A3, SLC25A13, SLC29A1, SLC2A1, SLC33A1, SLC35D1, SLTM, SMC3, SMTN, SNRK, SNRNP27, SNX17, SOX4, SOX9, SP2, SPOP, SPRY4, SPTAN1, SQSTM1, SRF, ST3GAL2, STAG2, STAG3L4, STAM2, STARD4, STC1, STK17A, STK38L, SUMO2, SYNGAP1, TAB2, TACC3, TACSTD2, TBC1D24, TBCA, TCF12, TEF, TES, TFAP2A, TGFBR1, TGM2, TLE4, TM4SF1, TM9SF4, TMEM106B, TMEM183A, CEMIP2, TMEM214, TMEM231, PIP4P2, TMEM70, TMF1, TNNT3, TNS3, TOP2A, TPD52L1, TPX2, TRA, TRIM32, TRIT1, TROAP, TSHZ1, TSPAN31, TSSC4, TTC17, TTC8, TTK, TXN, UBE2C, UBE2E3, UBE2F, UBE2S, UBE2Z, UBQLN1, UHRF1, UNG, UQCRHL, VANGL1, VPS13D, VPS29, VPS37B, WDR75, WEE1, WWP2, XIAP, XPO6, XRCC6, ZBTB17, ZFAND5, ZNF165, ZNF197, ZNF33A, ZNF367

Set: CELL CYCLE CHO
